# negative regulation of very-low-density lipoprotein particle clearance

Organism: Canis lupus familiaris
Source: Gene Ontology annotations
Aspect: biological process
Evidence codes: IBA biological aspect of ancestor; IEA electronic annotation

Any process that decreases the rate, frequency or extent of very-low-density lipoprotein particle clearance. Very-low-density lipoprotein particle clearance is the process in which a very-low-density lipoprotein particle is removed from the blood via receptor-mediated endocytosis and its constituent parts degraded.

Genes annotated directly (4):
- APOC2 (apolipoprotein C2): involved in, IEA
- APOC1 (apolipoprotein C1): involved in, IBA; IEA
- LRPAP1 (LDL receptor related protein associated protein 1): involved in, IBA; IEA
- APOC3 (apolipoprotein C3): involved in, IEA; IBA

Identifier: GO:0010916
Synonyms: negative regulation of VLDL clearance; negative regulation of VLDL particle clearance
Parent terms: is a regulation of very-low-density lipoprotein particle clearance; is a negative regulation of lipoprotein particle clearance
Regulates: negatively regulates very-low-density lipoprotein particle clearance
